septic arthritis
Mus musculus, Rat Genome Database disease ontology annotations

An arthritis that involves infection by a pathogen located in joint.

Identifier: DOID:813
Synonyms: Bacterial Arthritis; infectious arthritis; Suppurative Arthritis; viral arthritis
Parent terms: is a arthritis
Child terms with annotated genes: PAPA syndrome (2); reactive arthritis (6)
Evidence codes: IMP mutant phenotype; ISO sequence orthology

Genes annotated directly (5):
- Qpct (glutaminyl-peptide cyclotransferase (glutaminyl cyclase)): IMP PMID:23204180
- Cd4 (CD4 antigen): treatment, ISO PMID:1730259
- Tnf (tumor necrosis factor): ISO from CTD PMID:19203382
- Ccl4 (C-C motif chemokine ligand 4): ISO PMID:17393419
- Ifng (interferon gamma): ISO from CTD PMID:19203382

Further genes annotated to more specific terms (8):
Cyp1a1, H2-M2, H2-Q4, Il1b, Pstpip1, Sod2, Tap1, Tap2
